Compound: LYSOPHOSPHATIDIC ACID
Organism: Homo sapiens
Source: Probes & Drugs

Targets (8):
- LPAR2 (lysophosphatidic acid receptor 2): biochemical pActivity 8.17; cellular pActivity 8.12
- ENPP2 (ectonucleotide pyrophosphatase/phosphodiesterase 2): cellular pActivity 6.36
- LPAR3 (lysophosphatidic acid receptor 3): biochemical pActivity 6.58; cellular pActivity 6.92
- LPAR4 (lysophosphatidic acid receptor 4): cellular pActivity 8.09
- LPAR5 (lysophosphatidic acid receptor 5): cellular pActivity 7.26
- LPAR1 (lysophosphatidic acid receptor 1): biochemical pActivity 7.77; cellular pActivity 7.33
- TRPV1 (transient receptor potential cation channel subfamily V member 1): biochemical pActivity 6.12
- LPAR6 (lysophosphatidic acid receptor 6): cellular pActivity 6.01
